Set: Dasatinib
Species: Homo sapiens
Database: KEA3, KinomeScan library
Content: kinases bound by a drug in KINOMEscan assays

Kinases bound (38):
ABL1, ABL2, BLK, BMX, BTK, CSF1R, CSK, DDR1, DDR2, EPHA1, EPHA2, EPHA3, EPHA4, EPHA5, EPHA8, EPHB1, EPHB2, EPHB3, EPHB4, EPHB6, FGR, FRK, FYN, GAK, HCK,
KIT, LCK, LYN, MP2K5, PGFRA, PGFRB, PTK6, SIK1, SIK2, SRC, TNK2, TXK, YES1
